# AC110926.4

Organism: Homo sapiens
Source: miEAA, NPInter mature

microRNAs (6):
hsa-miR-185-3p, hsa-miR-219a-5p, hsa-miR-22-3p, hsa-miR-384, hsa-miR-4306, hsa-miR-4644
